Structure: tracheal node
Species: Drosophila melanogaster
Database: Alliance of Genome Resources curated wild-type expression
Description: Section of the tracheal system where 2 tracheal metameres are connected by a tracheal fusion. Tracheal nodes have a distinctive cuticular lining and are populated by tracheal node cells.
Identifier: FBbt:00005049
Synonyms: tracheal anastomosis
Parent terms: is a tracheal section
Child terms with annotated genes: embryonic/larval dorsal tracheal anastomosis (1); embryonic/larval ventral tracheal anastomosis (2)

Genes expressed here (1):
- ppk14 (pickpocket 14): (embryonic stage 17, RNA in situ) PMID:12571352

Further genes annotated to more specific terms (2):
heca, dysf
